Gene set: GOBP_POSITIVE_REGULATION_OF_VITAMIN_D_RECEPTOR_SIGNALING_PATHWAY
Species: Homo sapiens
Database: MSigDB 2026.2.Hs, GO biological process
Description: positive regulation of vitamin D receptor signaling pathway
Exact source: GO:0070564

Members (5):
SNW1, CYP27B1, VDR, MN1, RXRA
